Organism: Mus musculus
Source: miEAA, GO Annotations indirect mature

microRNAs (18):
mmu-let-7b-5p mmu-miR-124-3p mmu-miR-129-5p mmu-miR-136-5p mmu-miR-15a-5p mmu-miR-17-5p mmu-miR-190a-5p mmu-miR-223-3p mmu-miR-24-3p mmu-miR-30e-5p mmu-miR-451a mmu-miR-466d-5p mmu-miR-466i-5p mmu-miR-466k mmu-miR-466l-5p mmu-miR-758-3p mmu-miR-7b-5p mmu-miR-9-5p

microRNA set: vesicle-mediated transport in synapse (GO:0099003)
